Organism: Xenopus laevis
Source: Alliance of Genome Resources disease annotations
Evidence codes: IEA electronic annotation

Associated genes (2):
- otx2.S (orthodenticle homeobox 2 S homeolog): implicated via orthology, IEA based on OTX2 (Hsa)
- otx2.L (orthodenticle homeobox 2 L homeolog): implicated via orthology, IEA based on OTX2 (Hsa)

Disease: combined pituitary hormone deficiency 6
A combined pituitary hormone deficiency that has material basis in heterozygous mutation in the OTX2 gene on chromosome 14q21.
Identifier: DOID:0061022
Synonyms: COMBINED PITUITARY HORMONE DEFICIENCY, DOMINANT; CPHD6
Parent terms: is a autosomal dominant disease; is a combined pituitary hormone deficiency
